Organism: Homo sapiens
Source: ChEA3 tissue library, innate immunity
Content: genes co-expressed with the factor in samples of this tissue

Co-expressed genes (300):
RP11-486M3.3, FAM185BP, DDX53, CHRNG, CLRN1, COQ10A, IGLV1-47, RP11-792A8.3, AC006946.12, ANKRD20A2P, IGHV3-11, RP11-322D14.1, TAS2R43, TMEM256P2, RP11-263C24.3, RPSAP5, TRAV18, RP11-562A8.1, AC141272.1, RP5-892G5.2, RP11-49K24.5, HPR, RNF138P1, DUX4L16, RP11-777F6.3,
RP11-526K21.2, KRT8P3, OR2X1P, OR1S1, RP11-106D4.3, HLA-Z, AC010086.1, OR4K17, ZNF29P, MTCO2P3, OR5D14, OR52M1, CTD-2195M18.2, RPS27P22, RP11-70K10.2, NDUFA5P3, RP11-760D2.12, HMGN2P30, CTD-3233P19.7, SLC25A15P3, ZNF705B, AC009945.4, AC016694.2, RP11-403I13.10, EVX1,
NDUFB4P8, POM121L6P, CYMP, RP11-775L16.1, NACAP7, AC008746.5, CLK3P2, C6orf58, RPSAP43, KRTAP5-4, POU5F1P4, HMGB1P45, RPL31P52, TAS1R3, GTF2IP6, RP11-157F20.1, CIMIP2C, RP11-280O24.3, ZDHHC20P4, FMR1NB, RHOQP1, POM121L14P, RP11-361M10.3, CIAPIN1P, RP11-883G10.1,
TM4SF18, AC019181.3, RP11-173E2.1, RP11-430H12.2, RP11-723O4.3, GTF2IP2, HOXA4, FDPSP6, DMBT1, RP11-532F6.2, SERPINA2, ATP8A2P3, DQX1, RP11-344P13.3, RP11-23J18.1, CAPN13, C20orf204, CTA-351J1.1, LRRC14B, OFD1P17, FDPSP3, ALOX12P2, FRMD8P1, AC068134.10, PRDM9,
OCLM, KRT72, IGKV3-15, RPL35AP21, PNPLA5, DUX4L46, CPNE5, PPIAP20, WDR87, ATP2C2, ZNF689, PLSCR2, AC093838.4, FOXS1, RP11-544A12.5, PKHD1, ATG9B, RP11-134K13.2, PCGF6, CTD-2062A1.2, TNFRSF13B, SMARCE1P5, PDC, NFE2L3P1, KRT18P59,
SETP3, CAMKMT, CT476828.21, CT476828.5, RPL3P8, HMGB3P20, RP11-10L12.2, TMEM14EP, IGHV4-31, IGHV3-48, RP4-809F4.1, ASLP1, IGHV3-23, HM190170.1, FCRL2, ANKRD34A, RP11-364L4.1, OXSM, TPO, YARS2, LA16C-17H1.3, ZIK1, GLI1, IGHJ3, GPX6,
TMC1, WDR89, ZNF461, RBM22P4, RP11-381O7.3, EFCAB8, SLC7A6OS, AC139085.2, PTPRCAP, RP11-156P1.2, CCR9, AC012513.4, C10orf71, IGHV1OR15-1, RP11-294C11.4, SFMBT1, ZNF658B, ZNF613, RNF113A, AAAS, RPL7P52, RP11-30L15.4, RPS17P13, RP11-347C12.12, RIMBP2,
RP11-927P21.12, COX7BP2, BOLA2P3, RP11-208G20.3, RP11-44K6.5, RP5-1003J2.4, RP11-346C16.6, MRPS21P2, RP11-344N17.13, OR2G3, OR4A46P, RP11-552J9.14, RP11-57A24.2, LARP7P4, RP11-508N12.3, MRGPRE, LY6G6F, CSN1S2AP, FGFR3P5, MKRN6P, KRT18P5, RP11-621H8.1, RP1-179N16.3, RP11-57G10.1, MTND1P35,
RP11-59O2.1, IGLJ3, AC093166.1, RPL7P29, SEPTIN7P6, ANKRD55, CNN2P2, ADAM1A, NAALADL1, RP11-578F21.3, RP11-15E1.6, ATP5MC2P3, RS1, CRACR2B, RP4-612C19.2, MYO1H, CTC-412M14.5, C19orf44, RP11-546B8.5, KCNJ10, XIRP2, OCM, PRELID1P3, ANKRD20A1, RPS15AP10,
PDLIM1P1, LETMD1, RPL7P31, RPL21P7, USPL1, CARM1LP, DUX4L50, RPL24P7, RPL6P7, ZNF541, MYL10, ZKSCAN3, RP11-435P24.2, ZNF564, DUX4L34, POM121L7P, RP11-449H3.1, DCLRE1CP1, CHST14, PMPCAP1, ACSM6, RPL7AP8, ONECUT1, CCNYL2, KCTD11,
MYOT, RP11-457K10.2, FP325317.1, AKR1B1P7, CUZD1, RP11-494K3.2, RP11-564A8.4, CD19, RPL23AP11, LONP2, RP11-527L4.9, SLC36A3, ZNF571, AC105402.3, GPHRB, CCDC190, FAM221B, LRRC56, RP11-20O24.1, ZNF433, RP11-164H5.1, PAX4, PIK3R6, PCDHB19P, UBTFL8,
IGHJ5, UBA52P8, RP11-574E24.3, RP1-140J1.4, CC2D2B, CXCR3, ATP5PBP1, FTLP14, RP11-5P18.1, GUSBP4, TMEM156, ACSF3, VAMP1, RP11-1415C14.3, GPR174, ZNF234, DMBT1L1, RP11-130L8.3, ALG1L1P, TMEM131L, LLNLF-173C4.1, GRAPL, VN1R2, RPL12P16, ZNF669

Transcription factor: ZNF586 (zinc finger protein 586)
